Organism: Homo sapiens
Source: Enrichr library lncHUB lncRNA Co-Expression
Set type: genes whose expression correlates most with the named gene across public RNA-seq samples
Resource: https://amp.pharm.mssm.edu/lnchub/

Genes (100):
- ADGRE2 (adhesion G protein-coupled receptor E2)
- AGO4 (argonaute RISC component 4)
- ANKRD36B (ankyrin repeat domain 36B)
- ANKRD44 (ankyrin repeat domain 44)
- ARL17A (ARF like GTPase 17A)
- ARL17B (ARF like GTPase 17B)
- ARRDC5 (arrestin domain containing 5)
- ATG16L2 (autophagy related 16 like 2)
- ATP8B4 (ATPase phospholipid transporting 8B4 (putative))
- BIN2 (bridging integrator 2)
- BTBD18 (BTB domain containing 18)
- C11orf21 (chromosome 11 open reading frame 21)
- C16orf54 (chromosome 16 open reading frame 54)
- CARD8 (caspase recruitment domain family member 8)
- CCDC200 (coiled-coil domain containing 200)
- CD160 (CD160 molecule)
- CD33 (CD33 molecule)
- CLEC12A (C-type lectin domain family 12 member A)
- CNTRL (centriolin)
- CSF3R (colony stimulating factor 3 receptor)
- DENND3 (DENN domain containing 3)
- DNAH1 (dynein axonemal heavy chain 1)
- DNHD1 (dynein heavy chain domain 1)
- DOCK2 (dedicator of cytokinesis 2)
- DOCK8 (dedicator of cytokinesis 8)
- EBLN2 (endogenous Bornavirus like nucleoprotein 2)
- FAM186B (family with sequence similarity 186 member B)
- FLT3 (fms related receptor tyrosine kinase 3)
- FMNL1 (formin like 1)
- GAB3 (GRB2 associated binding protein 3)
- GAPT (GRB2 binding adaptor protein, transmembrane)
- GOLGA8H (golgin A8 family member H)
- GOLGA8K (golgin A8 family member K)
- GOLGA8R (golgin A8 family member R)
- HSH2D (hematopoietic SH2 domain containing)
- IKZF1 (IKAROS family zinc finger 1)
- INO80D (INO80 complex subunit D)
- INPP5D (inositol polyphosphate-5-phosphatase D)
- IRAK3 (interleukin 1 receptor associated kinase 3)
- ITGA4 (integrin subunit alpha 4)
- KMT2D (lysine methyltransferase 2D)
- LINGO3 (leucine rich repeat and Ig domain containing 3)
- LRRC37A (leucine rich repeat containing 37A)
- LRRC37A2 (leucine rich repeat containing 37 member A2)
- MACROH2A1 (macroH2A.1 histone)
- MDM4 (MDM4 regulator of p53)
- MIS18BP1 (MIS18 binding protein 1)
- MPHOSPH9 (M-phase phosphoprotein 9)
- MYO1F (myosin IF)
- NAIP (NLR family apoptosis inhibitory protein)
- NCKAP1L (NCK associated protein 1 like)
- NFE2 (nuclear factor, erythroid 2)
- NKTR (natural killer cell triggering receptor)
- NPIPB2 (nuclear pore complex interacting protein family member B2)
- NPIPB3 (nuclear pore complex interacting protein family member B3)
- NPIPB4 (nuclear pore complex interacting protein family member B4)
- NPIPB5 (nuclear pore complex interacting protein family member B5)
- NPIPB6 (nuclear pore complex interacting protein family member B6)
- NPIPB8 (nuclear pore complex interacting protein family member B8)
- NPIPB9 (nuclear pore complex interacting protein family member B9)
- NUTM2G (NUT family member 2G)
- OCLM
- OGT (O-linked N-acetylglucosamine (GlcNAc) transferase)
- P2RX1 (purinergic receptor P2X 1)
- P2RY8 (P2Y receptor family member 8)
- PARVG (parvin gamma)
- PEAK3 (PEAK family member 3)
- PLCB2 (phospholipase C beta 2)
- PRAM1 (PML-RARA regulated adaptor molecule 1)
- RAB44 (RAB44, member RAS oncogene family)
- RASGRP2 (RAS guanyl releasing protein 2)
- RASGRP4 (RAS guanyl releasing protein 4)
- RGL4 (ral guanine nucleotide dissociation stimulator like 4)
- RGS18 (regulator of G protein signaling 18)
- RSKR (ribosomal protein S6 kinase related)
- S100Z (S100 calcium binding protein Z)
- SEC31B (SEC31 homolog B, COPII component)
- SIRPB2 (signal regulatory protein beta 2)
- SPDYE1 (speedy/RINGO cell cycle regulator family member E1)
- SPDYE16 (speedy/RINGO cell cycle regulator family member E16)
- SPDYE2 (speedy/RINGO cell cycle regulator family member E2)
- SPDYE21 (speedy/RINGO cell cycle regulator family member E21)
- SPDYE2B (speedy/RINGO cell cycle regulator family member E2B)
- SPDYE5 (speedy/RINGO cell cycle regulator family member E5)
- SPDYE6 (speedy/RINGO cell cycle regulator family member E6)
- SPDYE8 (speedy/RINGO cell cycle regulator family member E8)
- SPDYE9 (speedy/RINGO cell cycle regulator family member E9)
- SPN (sialophorin)
- TEC (tec protein tyrosine kinase)
- TEX52 (testis expressed 52)
- TMEM71 (transmembrane protein 71)
- TNRC6B (trinucleotide repeat containing adaptor 6B)
- TSPAN32 (tetraspanin 32)
- TSSK3 (testis specific serine kinase 3)
- TSSK4 (testis specific serine kinase 4)
- WDFY2 (WD repeat and FYVE domain containing 2)
- ZMYM6 (zinc finger MYM-type containing 6)
- ZNF169 (zinc finger protein 169)
- ZNF808 (zinc finger protein 808)
- ZNF852 (zinc finger protein 852)

Set: LINC00852
